Organism: Homo sapiens
Source: TransmiR v3, ChIP-seq

Level 1: binding at a predicted promoter (445):
hsa-let-7a-3, hsa-let-7b, hsa-mir-1-1, hsa-mir-10392, hsa-mir-10393, hsa-mir-10394, hsa-mir-10395, hsa-mir-10396a, hsa-mir-10396b, hsa-mir-10397, hsa-mir-10398, hsa-mir-10399, hsa-mir-10400, hsa-mir-10401, hsa-mir-10522, hsa-mir-10523, hsa-mir-10525, hsa-mir-10526, hsa-mir-10527, hsa-mir-11181, hsa-mir-11399, hsa-mir-11401, hsa-mir-1179, hsa-mir-1184-1, hsa-mir-1184-2,
hsa-mir-1184-3, hsa-mir-1205, hsa-mir-1206, hsa-mir-1207, hsa-mir-12113, hsa-mir-12114, hsa-mir-12115, hsa-mir-12116, hsa-mir-12117, hsa-mir-12118, hsa-mir-12119, hsa-mir-12120, hsa-mir-12121, hsa-mir-12122, hsa-mir-12124, hsa-mir-12125, hsa-mir-12126, hsa-mir-12127, hsa-mir-12128, hsa-mir-12129, hsa-mir-12130, hsa-mir-12131, hsa-mir-12132, hsa-mir-12133, hsa-mir-12135,
hsa-mir-12136, hsa-mir-122b, hsa-mir-1234, hsa-mir-124-1, hsa-mir-1245a, hsa-mir-1245b, hsa-mir-1251, hsa-mir-1255b-1, hsa-mir-1257, hsa-mir-125b-1, hsa-mir-126, hsa-mir-1260b, hsa-mir-1264, hsa-mir-1267, hsa-mir-1268a, hsa-mir-1270, hsa-mir-128-2, hsa-mir-1282, hsa-mir-1285-2, hsa-mir-129-2, hsa-mir-1298, hsa-mir-1302-10, hsa-mir-1302-2, hsa-mir-1302-3, hsa-mir-1302-5,
hsa-mir-1302-7, hsa-mir-1302-8, hsa-mir-1302-9, hsa-mir-132, hsa-mir-133a-2, hsa-mir-135a-2, hsa-mir-137, hsa-mir-144, hsa-mir-1468, hsa-mir-146b, hsa-mir-1470, hsa-mir-151b, hsa-mir-1538, hsa-mir-1827, hsa-mir-184, hsa-mir-1843, hsa-mir-190a, hsa-mir-190b, hsa-mir-1911, hsa-mir-1912, hsa-mir-194-1, hsa-mir-197, hsa-mir-1972-1, hsa-mir-199a-2, hsa-mir-202,
hsa-mir-203b, hsa-mir-204, hsa-mir-2052, hsa-mir-21, hsa-mir-211, hsa-mir-212, hsa-mir-214, hsa-mir-215, hsa-mir-219a-1, hsa-mir-2681, hsa-mir-2682, hsa-mir-3059, hsa-mir-3065, hsa-mir-3074, hsa-mir-3085, hsa-mir-3116-2, hsa-mir-3124, hsa-mir-3130-1, hsa-mir-3143, hsa-mir-3145, hsa-mir-3147, hsa-mir-3148, hsa-mir-3150b, hsa-mir-3155b, hsa-mir-3158-2,
hsa-mir-3159, hsa-mir-3160-2, hsa-mir-3166, hsa-mir-3179-2, hsa-mir-3179-3, hsa-mir-3180-1, hsa-mir-3180-2, hsa-mir-3180-3, hsa-mir-3180-4, hsa-mir-3180-5, hsa-mir-3185, hsa-mir-3186, hsa-mir-3188, hsa-mir-3190, hsa-mir-3195, hsa-mir-3199-1, hsa-mir-3201, hsa-mir-3202-2, hsa-mir-320b-1, hsa-mir-320c-1, hsa-mir-320c-2, hsa-mir-328, hsa-mir-338, hsa-mir-34a, hsa-mir-3529,
hsa-mir-3606, hsa-mir-3612, hsa-mir-3622a, hsa-mir-3622b, hsa-mir-3646, hsa-mir-3648-1, hsa-mir-3648-2, hsa-mir-3649, hsa-mir-3650, hsa-mir-3661, hsa-mir-3663, hsa-mir-3664, hsa-mir-3665, hsa-mir-3674, hsa-mir-3678, hsa-mir-3686, hsa-mir-3714, hsa-mir-371b, hsa-mir-374c, hsa-mir-378b, hsa-mir-378d-1, hsa-mir-378h, hsa-mir-378i, hsa-mir-3907, hsa-mir-3908,
hsa-mir-3911, hsa-mir-3913-1, hsa-mir-3913-2, hsa-mir-3918, hsa-mir-3919, hsa-mir-3921, hsa-mir-3925, hsa-mir-3926-2, hsa-mir-3927, hsa-mir-3928, hsa-mir-3934, hsa-mir-3976, hsa-mir-4251, hsa-mir-4252, hsa-mir-4253, hsa-mir-4256, hsa-mir-4261, hsa-mir-4265, hsa-mir-4266, hsa-mir-4267, hsa-mir-4268, hsa-mir-4269, hsa-mir-4278, hsa-mir-4279, hsa-mir-4280,
hsa-mir-4284, hsa-mir-4289, hsa-mir-4290, hsa-mir-4291, hsa-mir-4293, hsa-mir-4294, hsa-mir-4298, hsa-mir-4299, hsa-mir-4304, hsa-mir-4309, hsa-mir-4316, hsa-mir-4318, hsa-mir-4319, hsa-mir-4322, hsa-mir-4324, hsa-mir-4325, hsa-mir-4418, hsa-mir-4425, hsa-mir-4429, hsa-mir-4432, hsa-mir-4433a, hsa-mir-4436a, hsa-mir-4442, hsa-mir-4443, hsa-mir-4460,
hsa-mir-4462, hsa-mir-4464, hsa-mir-4465, hsa-mir-4466, hsa-mir-4472-2, hsa-mir-4477a, hsa-mir-4477b, hsa-mir-4478, hsa-mir-448, hsa-mir-4481, hsa-mir-4483, hsa-mir-4486, hsa-mir-4487, hsa-mir-4488, hsa-mir-4492, hsa-mir-4495, hsa-mir-4496, hsa-mir-4497, hsa-mir-4501, hsa-mir-4505, hsa-mir-4507, hsa-mir-4508, hsa-mir-4509-2, hsa-mir-4513, hsa-mir-4514,
hsa-mir-4516, hsa-mir-4518, hsa-mir-451a, hsa-mir-451b, hsa-mir-4520-1, hsa-mir-4520-2, hsa-mir-4521, hsa-mir-4527, hsa-mir-4530, hsa-mir-4536-1, hsa-mir-4536-2, hsa-mir-4537, hsa-mir-4538, hsa-mir-4539, hsa-mir-4638, hsa-mir-4643, hsa-mir-4645, hsa-mir-4652, hsa-mir-4656, hsa-mir-4660, hsa-mir-4674, hsa-mir-4678, hsa-mir-4683, hsa-mir-4686, hsa-mir-4689,
hsa-mir-4692, hsa-mir-4694, hsa-mir-4696, hsa-mir-4697, hsa-mir-4705, hsa-mir-4710, hsa-mir-4716, hsa-mir-4718, hsa-mir-4732, hsa-mir-4734, hsa-mir-4736, hsa-mir-4737, hsa-mir-4739, hsa-mir-4740, hsa-mir-4746, hsa-mir-4754, hsa-mir-4757, hsa-mir-4763, hsa-mir-4767, hsa-mir-4772, hsa-mir-4776-1, hsa-mir-4783, hsa-mir-4794, hsa-mir-4801, hsa-mir-4802,
hsa-mir-489, hsa-mir-492, hsa-mir-5002, hsa-mir-5004, hsa-mir-508, hsa-mir-5087, hsa-mir-5093, hsa-mir-511, hsa-mir-517a, hsa-mir-5186, hsa-mir-5188, hsa-mir-518c, hsa-mir-5195, hsa-mir-5196, hsa-mir-524, hsa-mir-548ai, hsa-mir-548ak, hsa-mir-548ay, hsa-mir-548d-2, hsa-mir-548h-2, hsa-mir-548h-5, hsa-mir-548o, hsa-mir-548q, hsa-mir-548v, hsa-mir-548w,
hsa-mir-548x-2, hsa-mir-548z, hsa-mir-549a, hsa-mir-550b-1, hsa-mir-557, hsa-mir-5571, hsa-mir-5580, hsa-mir-5590, hsa-mir-563, hsa-mir-568, hsa-mir-5680, hsa-mir-5684, hsa-mir-5685, hsa-mir-5691, hsa-mir-5692c-2, hsa-mir-5693, hsa-mir-5694, hsa-mir-5696, hsa-mir-570, hsa-mir-5700, hsa-mir-5703, hsa-mir-5704, hsa-mir-5707, hsa-mir-5708, hsa-mir-572,
hsa-mir-587, hsa-mir-596, hsa-mir-602, hsa-mir-606, hsa-mir-6068, hsa-mir-6069, hsa-mir-6071, hsa-mir-6072, hsa-mir-6073, hsa-mir-6076, hsa-mir-6077, hsa-mir-6080, hsa-mir-6082, hsa-mir-6083, hsa-mir-6089-1, hsa-mir-6090, hsa-mir-6126, hsa-mir-6127, hsa-mir-6129, hsa-mir-6131, hsa-mir-617, hsa-mir-618, hsa-mir-622, hsa-mir-639, hsa-mir-642b,
hsa-mir-645, hsa-mir-649, hsa-mir-6499, hsa-mir-650, hsa-mir-6502, hsa-mir-651, hsa-mir-6511a-2, hsa-mir-6511a-3, hsa-mir-6511a-4, hsa-mir-6529, hsa-mir-653, hsa-mir-657, hsa-mir-662, hsa-mir-663a, hsa-mir-670, hsa-mir-6720, hsa-mir-6722, hsa-mir-6724-1, hsa-mir-6724-2, hsa-mir-6724-3, hsa-mir-6724-4, hsa-mir-6744, hsa-mir-675, hsa-mir-6770-2, hsa-mir-6788,
hsa-mir-6859-2, hsa-mir-6863, hsa-mir-7-2, hsa-mir-7-3, hsa-mir-7112, hsa-mir-7151, hsa-mir-7153, hsa-mir-7154, hsa-mir-7155, hsa-mir-7160, hsa-mir-718, hsa-mir-759, hsa-mir-764, hsa-mir-7845, hsa-mir-7846, hsa-mir-7847, hsa-mir-7850, hsa-mir-7852, hsa-mir-7973-2, hsa-mir-7977, hsa-mir-8052, hsa-mir-8059, hsa-mir-8067, hsa-mir-8069-1, hsa-mir-8069-2,
hsa-mir-8070, hsa-mir-8071-1, hsa-mir-8071-2, hsa-mir-8074, hsa-mir-8078, hsa-mir-8083, hsa-mir-8089, hsa-mir-9-2, hsa-mir-9-3, hsa-mir-944, hsa-mir-9500, hsa-mir-9718, hsa-mir-9851, hsa-mir-9898, hsa-mir-9899, hsa-mir-9900, hsa-mir-9901, hsa-mir-9903, hsa-mir-9983, hsa-mir-9986

Level 2: binding at a promoter supported by high-throughput data (1115):
hsa-mir-19a, hsa-mir-6891, hsa-mir-6843, hsa-mir-3161, hsa-mir-7158, hsa-mir-5697, hsa-mir-5689, hsa-mir-3116-1, hsa-mir-6892, hsa-mir-8065, hsa-mir-5000, hsa-mir-548f-3, hsa-mir-9-1, hsa-mir-4636, hsa-mir-424, hsa-mir-6719, hsa-mir-613, hsa-mir-600, hsa-mir-3127, hsa-mir-7161, hsa-mir-5585, hsa-mir-1237, hsa-mir-548ac, hsa-mir-3973, hsa-mir-30d,
hsa-mir-329-1, hsa-mir-4292, hsa-mir-5010, hsa-mir-6766, hsa-mir-6842, hsa-mir-4440, hsa-mir-98, hsa-mir-7704, hsa-mir-632, hsa-mir-6515, hsa-mir-542, hsa-mir-196b, hsa-mir-548s, hsa-mir-142, hsa-mir-611, hsa-mir-6890, hsa-mir-4750, hsa-mir-548al, hsa-mir-4685, hsa-mir-761, hsa-mir-7110, hsa-mir-376a-1, hsa-mir-6825, hsa-mir-10a, hsa-mir-487b,
hsa-mir-6796, hsa-mir-129-1, hsa-mir-4744, hsa-mir-6165, hsa-mir-641, hsa-mir-1537, hsa-mir-6735, hsa-mir-589, hsa-mir-3680-1, hsa-mir-15a, hsa-mir-5699, hsa-mir-155, hsa-mir-8064, hsa-mir-3132, hsa-mir-1908, hsa-mir-3173, hsa-mir-495, hsa-mir-199b, hsa-mir-15b, hsa-mir-3174, hsa-mir-3653, hsa-mir-1231, hsa-mir-6889, hsa-mir-4691, hsa-mir-548ar,
hsa-mir-548au, hsa-mir-770, hsa-mir-3129, hsa-mir-548c, hsa-mir-4323, hsa-mir-671, hsa-mir-708, hsa-mir-1284, hsa-mir-450b, hsa-mir-4777, hsa-mir-555, hsa-mir-548aq, hsa-mir-6820, hsa-mir-7705, hsa-mir-873, hsa-mir-324, hsa-mir-6723, hsa-mir-7107, hsa-mir-1286, hsa-mir-4435-2, hsa-mir-6717, hsa-mir-1244-1, hsa-mir-663b, hsa-mir-3975, hsa-mir-362,
hsa-mir-4517, hsa-mir-2116, hsa-mir-3942, hsa-mir-744, hsa-mir-1277, hsa-mir-6884, hsa-mir-544a, hsa-mir-103a-2, hsa-mir-3914-2, hsa-mir-28, hsa-mir-135a-1, hsa-mir-501, hsa-mir-6810, hsa-mir-194-2, hsa-mir-4775, hsa-mir-4760, hsa-mir-335, hsa-mir-26a-1, hsa-mir-6770-1, hsa-mir-3177, hsa-mir-550b-2, hsa-mir-676, hsa-mir-556, hsa-mir-5094, hsa-mir-381,
hsa-mir-2276, hsa-mir-4729, hsa-mir-7844, hsa-mir-377, hsa-mir-588, hsa-mir-626, hsa-mir-6084, hsa-mir-181a-2, hsa-mir-6762, hsa-mir-378d-2, hsa-mir-4301, hsa-mir-185, hsa-mir-3184, hsa-mir-661, hsa-mir-3064, hsa-mir-361, hsa-mir-4742, hsa-mir-885, hsa-mir-6864, hsa-mir-4423, hsa-mir-548a-3, hsa-mir-3915, hsa-mir-4476, hsa-mir-1262, hsa-mir-6875,
hsa-mir-210, hsa-mir-4720, hsa-mir-643, hsa-mir-450a-1, hsa-mir-6873, hsa-mir-943, hsa-mir-6764, hsa-mir-7855, hsa-mir-4762, hsa-mir-4723, hsa-mir-6782, hsa-mir-136, hsa-mir-5690, hsa-mir-6803, hsa-mir-4428, hsa-mir-6869, hsa-mir-4512, hsa-mir-6509, hsa-mir-6075, hsa-mir-6789, hsa-mir-6511b-2, hsa-mir-6758, hsa-mir-3621, hsa-mir-3157, hsa-mir-4535,
hsa-mir-4295, hsa-mir-19b-1, hsa-mir-623, hsa-mir-6809, hsa-mir-6748, hsa-mir-6847, hsa-mir-3158-1, hsa-mir-3183, hsa-mir-1227, hsa-mir-765, hsa-mir-1281, hsa-mir-33a, hsa-mir-27a, hsa-mir-365a, hsa-mir-6841, hsa-mir-554, hsa-mir-6807, hsa-mir-939, hsa-mir-6818, hsa-mir-29a, hsa-mir-4534, hsa-mir-604, hsa-mir-5692b, hsa-mir-619, hsa-mir-612,
hsa-mir-92a-1, hsa-mir-1278, hsa-mir-1224, hsa-mir-4655, hsa-mir-4747, hsa-mir-16-1, hsa-mir-766, hsa-mir-4424, hsa-mir-4422, hsa-mir-4766, hsa-mir-1204, hsa-mir-3662, hsa-mir-4421, hsa-mir-5586, hsa-mir-7853, hsa-mir-1976, hsa-mir-1909, hsa-mir-483, hsa-mir-3656, hsa-mir-6865, hsa-mir-32, hsa-mir-1248, hsa-mir-6878, hsa-mir-6132, hsa-mir-1271,
hsa-mir-648, hsa-mir-4712, hsa-mir-4658, hsa-mir-4707, hsa-mir-6832, hsa-mir-1180, hsa-mir-2467, hsa-mir-24-2, hsa-mir-6500, hsa-mir-301a, hsa-mir-5008, hsa-mir-6893, hsa-mir-187, hsa-mir-6771, hsa-mir-23b, hsa-mir-6754, hsa-mir-4668, hsa-mir-7152, hsa-mir-4684, hsa-mir-3611, hsa-mir-183, hsa-mir-6799, hsa-mir-6776, hsa-mir-8063, hsa-mir-664b,
hsa-mir-628, hsa-mir-634, hsa-mir-4287, hsa-mir-5687, hsa-mir-6079, hsa-mir-4793, hsa-mir-637, hsa-mir-6775, hsa-mir-4504, hsa-mir-3607, hsa-mir-452, hsa-mir-769, hsa-mir-20a, hsa-mir-4308, hsa-mir-548k, hsa-mir-620, hsa-mir-4795, hsa-mir-218-1, hsa-mir-337, hsa-mir-320e, hsa-mir-889, hsa-mir-1193, hsa-mir-548am, hsa-mir-6501, hsa-mir-494,
hsa-mir-8485, hsa-mir-3193, hsa-mir-7108, hsa-mir-548bb, hsa-let-7e, hsa-mir-4444-1, hsa-mir-3140, hsa-mir-4317, hsa-mir-4479, hsa-mir-4635, hsa-mir-664a, hsa-mir-4653, hsa-mir-6831, hsa-mir-4450, hsa-mir-5688, hsa-mir-4285, hsa-mir-6815, hsa-mir-6808, hsa-mir-412, hsa-mir-6124, hsa-mir-3131, hsa-mir-134, hsa-mir-4681, hsa-mir-3155a, hsa-mir-346,
hsa-mir-4633, hsa-mir-6830, hsa-mir-196a-1, hsa-mir-938, hsa-mir-376a-2, hsa-mir-3657, hsa-mir-3128, hsa-mir-16-2, hsa-mir-659, hsa-mir-8086, hsa-mir-6850, hsa-mir-642a, hsa-mir-455, hsa-mir-6125, hsa-mir-3125, hsa-mir-6787, hsa-mir-582, hsa-mir-1273f, hsa-mir-3613, hsa-mir-1247, hsa-mir-3163, hsa-mir-3917, hsa-mir-4500, hsa-mir-409, hsa-mir-4427,
hsa-mir-6853, hsa-mir-3152, hsa-mir-7106, hsa-mir-6504, hsa-mir-656, hsa-mir-3936, hsa-mir-339, hsa-mir-6752, hsa-mir-100, hsa-mir-548h-3, hsa-mir-4458, hsa-mir-4671, hsa-mir-548ao, hsa-mir-4728, hsa-let-7a-1, hsa-mir-4771-2, hsa-mir-1226, hsa-mir-6848, hsa-mir-4310, hsa-mir-379, hsa-mir-6790, hsa-mir-378g, hsa-mir-4804, hsa-mir-3655, hsa-mir-1250,
hsa-mir-499a, hsa-mir-502, hsa-mir-3935, hsa-mir-532, hsa-mir-411, hsa-mir-6811, hsa-mir-3202-1, hsa-mir-660, hsa-mir-193a, hsa-mir-1225, hsa-mir-4725, hsa-let-7d, hsa-mir-621, hsa-mir-101-1, hsa-mir-3156-2, hsa-mir-1178, hsa-mir-603, hsa-mir-7851, hsa-mir-5192, hsa-mir-484, hsa-mir-6827, hsa-mir-6793, hsa-mir-1289-1, hsa-mir-504, hsa-mir-548e,
hsa-mir-6798, hsa-mir-1233-1, hsa-mir-581, hsa-mir-4669, hsa-mir-4258, hsa-mir-4700, hsa-mir-5191, hsa-mir-601, hsa-mir-6513, hsa-mir-1236, hsa-mir-3943, hsa-mir-25, hsa-mir-4634, hsa-mir-6867, hsa-mir-8085, hsa-mir-149, hsa-mir-636, hsa-mir-376b, hsa-mir-1266, hsa-mir-92b, hsa-mir-597, hsa-mir-6721, hsa-mir-449a, hsa-mir-153-2, hsa-mir-4474,
hsa-mir-3146, hsa-mir-1238, hsa-mir-4320, hsa-mir-6797, hsa-mir-7706, hsa-mir-8057, hsa-mir-874, hsa-mir-6881, hsa-mir-135b, hsa-mir-4670, hsa-mir-425, hsa-mir-222, hsa-mir-148b, hsa-mir-598, hsa-mir-4785, hsa-mir-5190, hsa-mir-548d-1, hsa-mir-6778, hsa-mir-4489, hsa-mir-6753, hsa-mir-548f-5, hsa-mir-924, hsa-mir-6783, hsa-mir-6739, hsa-mir-6824,
hsa-mir-1322, hsa-mir-3620, hsa-mir-3929, hsa-mir-609, hsa-mir-5006, hsa-mir-762, hsa-mir-296, hsa-mir-1290, hsa-mir-1285-1, hsa-mir-3615, hsa-mir-5682, hsa-mir-6826, hsa-mir-6081, hsa-mir-6757, hsa-mir-4434, hsa-mir-4648, hsa-mir-6806, hsa-mir-34c, hsa-mir-3115, hsa-mir-1273c, hsa-mir-4642, hsa-mir-548aw, hsa-mir-150, hsa-mir-130b, hsa-mir-6879,
hsa-mir-224, hsa-mir-3920, hsa-mir-29c, hsa-mir-3692, hsa-mir-3688-2, hsa-mir-7854, hsa-mir-4786, hsa-mir-138-1, hsa-mir-4803, hsa-mir-449c, hsa-mir-125b-2, hsa-mir-6895, hsa-mir-4511, hsa-mir-3659, hsa-mir-548av, hsa-mir-433, hsa-mir-1292, hsa-mir-652, hsa-mir-4503, hsa-mir-6769a, hsa-mir-921, hsa-mir-181c, hsa-mir-1302-4, hsa-mir-421, hsa-mir-1256,
hsa-mir-10b, hsa-mir-154, hsa-mir-548ah, hsa-mir-4659a, hsa-mir-152, hsa-mir-550a-2, hsa-mir-3122, hsa-mir-103a-1, hsa-mir-375, hsa-mir-608, hsa-mir-3654, hsa-mir-449b, hsa-mir-218-2, hsa-mir-4756, hsa-mir-3142, hsa-mir-7703, hsa-mir-6800, hsa-mir-342, hsa-mir-562, hsa-mir-4721, hsa-mir-8072, hsa-mir-3130-2, hsa-mir-3126, hsa-mir-432, hsa-mir-4533,
hsa-mir-4713, hsa-mir-4641, hsa-mir-6508, hsa-mir-3165, hsa-mir-5193, hsa-mir-1301, hsa-mir-5572, hsa-mir-200a, hsa-let-7c, hsa-mir-8066, hsa-mir-6835, hsa-mir-4677, hsa-mir-4779, hsa-mir-4274, hsa-mir-3652, hsa-mir-6866, hsa-mir-4782, hsa-mir-182, hsa-mir-3162, hsa-mir-6872, hsa-mir-3176, hsa-mir-548j, hsa-mir-493, hsa-mir-553, hsa-mir-6747,
hsa-mir-496, hsa-mir-6887, hsa-mir-1244-4, hsa-mir-3944, hsa-mir-6511b-1, hsa-mir-4651, hsa-mir-548f-2, hsa-mir-5581, hsa-mir-4441, hsa-mir-198, hsa-mir-3677, hsa-mir-5096, hsa-mir-4526, hsa-mir-3138, hsa-mir-1268b, hsa-mir-4485, hsa-mir-6740, hsa-mir-1913, hsa-mir-3679, hsa-mir-192, hsa-mir-140, hsa-mir-1307, hsa-mir-3151, hsa-mir-4529, hsa-mir-6756,
hsa-mir-3684, hsa-mir-1539, hsa-mir-3175, hsa-mir-6857, hsa-mir-545, hsa-mir-4640, hsa-mir-595, hsa-mir-760, hsa-mir-141, hsa-mir-1294, hsa-mir-941-1, hsa-mir-1304, hsa-mir-6743, hsa-mir-4448, hsa-mir-488, hsa-mir-7150, hsa-mir-4726, hsa-mir-6511a-1, hsa-mir-4523, hsa-mir-1273h, hsa-mir-6871, hsa-mir-640, hsa-mir-124-3, hsa-mir-199a-1, hsa-mir-4749,
hsa-mir-4647, hsa-mir-647, hsa-mir-6868, hsa-mir-1303, hsa-mir-4688, hsa-mir-767, hsa-mir-6751, hsa-mir-370, hsa-mir-431, hsa-mir-644a, hsa-mir-6852, hsa-mir-143, hsa-mir-4714, hsa-mir-4522, hsa-mir-4680, hsa-mir-6888, hsa-mir-3189, hsa-mir-188, hsa-mir-6844, hsa-mir-26a-2, hsa-mir-6838, hsa-mir-383, hsa-mir-1469, hsa-mir-301b, hsa-mir-6755,
hsa-mir-6760, hsa-mir-3164, hsa-mir-624, hsa-mir-548u, hsa-mir-6512, hsa-mir-4727, hsa-mir-299, hsa-mir-6880, hsa-mir-941-4, hsa-mir-1273g, hsa-mir-3200, hsa-mir-4260, hsa-mir-7113, hsa-mir-4531, hsa-mir-6876, hsa-mir-548f-1, hsa-mir-6510, hsa-mir-941-3, hsa-mir-487a, hsa-mir-590, hsa-mir-4639, hsa-mir-4459, hsa-mir-3938, hsa-mir-1185-2, hsa-mir-3609,
hsa-mir-1233-2, hsa-mir-99a, hsa-mir-1228, hsa-mir-106b, hsa-mir-6733, hsa-mir-5091, hsa-mir-3671, hsa-mir-5003, hsa-mir-2117, hsa-mir-22, hsa-mir-181a-1, hsa-mir-5194, hsa-mir-345, hsa-mir-580, hsa-mir-96, hsa-mir-4748, hsa-mir-2278, hsa-mir-4665, hsa-mir-6769b, hsa-mir-6514, hsa-mir-6780b, hsa-mir-4420, hsa-mir-4307, hsa-mir-3680-2, hsa-let-7f-2,
hsa-mir-571, hsa-mir-8058, hsa-mir-7856, hsa-mir-4446, hsa-mir-195, hsa-mir-548t, hsa-mir-4257, hsa-mir-550a-3, hsa-mir-544b, hsa-mir-922, hsa-mir-7974, hsa-mir-711, hsa-mir-4528, hsa-mir-4263, hsa-mir-6768, hsa-mir-6726, hsa-mir-7111, hsa-mir-6728, hsa-mir-3136, hsa-mir-4755, hsa-mir-658, hsa-mir-30e, hsa-mir-5092, hsa-mir-1185-1, hsa-mir-616,
hsa-mir-2277, hsa-mir-591, hsa-mir-4326, hsa-mir-3179-1, hsa-mir-4673, hsa-mir-6894, hsa-mir-1825, hsa-mir-3167, hsa-mir-4758, hsa-mir-3605, hsa-mir-3134, hsa-mir-485, hsa-mir-3978, hsa-mir-146a, hsa-mir-6819, hsa-mir-26b, hsa-mir-6779, hsa-mir-101-2, hsa-mir-24-1, hsa-mir-6734, hsa-mir-29b-1, hsa-mir-593, hsa-mir-4676, hsa-mir-577, hsa-mir-541,
hsa-mir-3916, hsa-mir-6834, hsa-mir-1302-11, hsa-mir-329-2, hsa-mir-30c-1, hsa-mir-4482, hsa-mir-4439, hsa-mir-300, hsa-mir-3191, hsa-mir-4800, hsa-mir-3171, hsa-mir-6823, hsa-mir-5698, hsa-mir-378a, hsa-mir-551b, hsa-mir-4315-1, hsa-mir-548h-1, hsa-mir-548ax, hsa-mir-429, hsa-mir-6833, hsa-mir-4672, hsa-mir-887, hsa-mir-4499, hsa-mir-1289-2, hsa-mir-6855,
hsa-mir-193b, hsa-mir-6742, hsa-mir-181b-2, hsa-mir-1296, hsa-mir-1288, hsa-mir-1287, hsa-mir-3691, hsa-mir-6736, hsa-mir-548n, hsa-mir-561, hsa-mir-605, hsa-mir-1276, hsa-mir-585, hsa-mir-382, hsa-mir-423, hsa-mir-5009, hsa-mir-153-1, hsa-mir-1273d, hsa-mir-5706, hsa-mir-6516, hsa-mir-4798, hsa-mir-758, hsa-mir-6856, hsa-mir-196a-2, hsa-mir-4467,
hsa-mir-615, hsa-mir-3179-4, hsa-mir-1243, hsa-mir-575, hsa-mir-2861, hsa-mir-4761, hsa-mir-1305, hsa-mir-579, hsa-mir-4515, hsa-mir-548p, hsa-mir-6849, hsa-mir-6765, hsa-mir-4540, hsa-mir-638, hsa-mir-191, hsa-mir-5583-2, hsa-mir-7114, hsa-mir-105-1, hsa-mir-4259, hsa-mir-34b, hsa-mir-548ag-2, hsa-let-7f-1, hsa-mir-6882, hsa-mir-7848, hsa-mir-8082,
hsa-mir-1915, hsa-mir-1199, hsa-mir-1343, hsa-mir-4315-2, hsa-mir-941-2, hsa-mir-4457, hsa-mir-1272, hsa-mir-18a, hsa-mir-6785, hsa-mir-6777, hsa-mir-548as, hsa-mir-630, hsa-mir-365b, hsa-mir-4745, hsa-mir-3614, hsa-mir-6741, hsa-mir-17, hsa-mir-566, hsa-mir-655, hsa-mir-3922, hsa-mir-200b, hsa-mir-3117, hsa-mir-6836, hsa-mir-3150a, hsa-mir-6839,
hsa-mir-4649, hsa-mir-3121, hsa-mir-592, hsa-mir-5089, hsa-mir-4480, hsa-mir-130a, hsa-mir-558, hsa-mir-29b-2, hsa-mir-4664, hsa-mir-6812, hsa-mir-205, hsa-mir-548l, hsa-mir-937, hsa-mir-4667, hsa-mir-374b, hsa-mir-6813, hsa-mir-186, hsa-mir-668, hsa-mir-497, hsa-mir-99b, hsa-mir-4632, hsa-mir-340, hsa-mir-1306, hsa-mir-6829, hsa-mir-940,
hsa-mir-4297, hsa-mir-450a-2, hsa-mir-4731, hsa-mir-491, hsa-mir-5187, hsa-mir-30a, hsa-mir-548an, hsa-mir-5189, hsa-mir-5047, hsa-mir-503, hsa-mir-1255b-2, hsa-mir-500b, hsa-mir-4438, hsa-mir-4730, hsa-mir-6802, hsa-mir-6750, hsa-mir-6716, hsa-mir-3154, hsa-mir-5090, hsa-mir-4498, hsa-mir-147b, hsa-mir-625, hsa-mir-330, hsa-mir-31, hsa-mir-6781,
hsa-mir-548at, hsa-mir-6804, hsa-mir-4435-1, hsa-mir-6816, hsa-mir-3926-1, hsa-mir-203a, hsa-mir-7156, hsa-mir-127, hsa-mir-6846, hsa-mir-548o-2, hsa-mir-4709, hsa-mir-378e, hsa-mir-323a, hsa-mir-6870, hsa-mir-3616, hsa-mir-1255a, hsa-mir-4774, hsa-mir-3120, hsa-mir-1229, hsa-mir-4784, hsa-mir-380, hsa-mir-6791, hsa-mir-4733, hsa-mir-6862-1, hsa-mir-4436b-1,
hsa-mir-6828, hsa-mir-4506, hsa-mir-6772, hsa-mir-4741, hsa-mir-3199-2, hsa-mir-7157, hsa-mir-3198-1, hsa-mir-1914, hsa-mir-4773-1, hsa-mir-7978, hsa-mir-6070, hsa-mir-4519, hsa-mir-4764, hsa-mir-3137, hsa-mir-93, hsa-mir-4663, hsa-mir-139, hsa-mir-4753, hsa-mir-6861, hsa-mir-107, hsa-mir-3960, hsa-mir-586, hsa-mir-548b, hsa-mir-6885, hsa-mir-326,
hsa-mir-6738, hsa-mir-3658, hsa-mir-646, hsa-mir-6761, hsa-mir-3153, hsa-mir-6745, hsa-mir-5579, hsa-mir-4312, hsa-mir-3610, hsa-mir-6801, hsa-mir-145, hsa-mir-6859-3, hsa-mir-3666, hsa-mir-1293, hsa-mir-543, hsa-mir-148a, hsa-mir-6821, hsa-mir-6749, hsa-mir-4769, hsa-mir-1197, hsa-mir-3181, hsa-mir-6774, hsa-mir-574, hsa-mir-6860, hsa-mir-200c,
hsa-mir-4751, hsa-mir-151a, hsa-mir-374a, hsa-mir-6784, hsa-mir-1252, hsa-mir-942, hsa-mir-1254-1, hsa-mir-5787, hsa-mir-3940, hsa-mir-6780a, hsa-mir-6731, hsa-mir-3912, hsa-mir-298, hsa-mir-569, hsa-mir-6877, hsa-mir-576, hsa-mir-3618, hsa-mir-564, hsa-let-7g, hsa-mir-614, hsa-mir-6795, hsa-mir-4698, hsa-mir-4461, hsa-mir-567, hsa-mir-6858,
hsa-mir-1258, hsa-mir-6822, hsa-mir-320b-2, hsa-mir-4738, hsa-mir-4715, hsa-mir-5001, hsa-mir-3909, hsa-mir-941-5, hsa-mir-6874, hsa-mir-6851, hsa-mir-629, hsa-mir-5088, hsa-mir-8075, hsa-mir-1182, hsa-mir-3170, hsa-mir-4735, hsa-mir-4447, hsa-mir-4469, hsa-mir-3939, hsa-mir-665, hsa-mir-410, hsa-mir-1183, hsa-mir-6854, hsa-mir-4646, hsa-mir-3135a,
hsa-mir-1249, hsa-mir-539, hsa-mir-654, hsa-mir-4765, hsa-mir-27b, hsa-mir-8077, hsa-mir-4654, hsa-mir-551a, hsa-mir-550a-1, hsa-mir-4799, hsa-mir-221, hsa-mir-6737, hsa-mir-4666b, hsa-mir-4695, hsa-mir-6729, hsa-mir-5095, hsa-mir-181b-1, hsa-mir-4254, hsa-mir-3198-2, hsa-mir-3675, hsa-mir-4724, hsa-mir-6805, hsa-mir-3194, hsa-mir-4451, hsa-mir-2909,
hsa-mir-548aa-2, hsa-mir-607, hsa-mir-2110, hsa-mir-7641-2, hsa-mir-4690, hsa-mir-6770-3, hsa-mir-3192, hsa-mir-4470, hsa-mir-23a, hsa-mir-6767, hsa-mir-7109, hsa-mir-4281, hsa-mir-3941, hsa-mir-500a, hsa-mir-4306, hsa-mir-8055, hsa-mir-6817, hsa-mir-5587, hsa-mir-3160-1, hsa-mir-369, hsa-mir-454, hsa-mir-876, hsa-mir-33b, hsa-mir-30b, hsa-mir-6746,
hsa-mir-4657, hsa-mir-584, hsa-mir-3667, hsa-mir-486-1, hsa-mir-4768, hsa-mir-7843, hsa-mir-105-2, hsa-mir-3139, hsa-mir-378j, hsa-mir-4644, hsa-mir-6506, hsa-mir-6862-2, hsa-mir-6730, hsa-mir-6840, hsa-mir-6759, hsa-mir-95, hsa-mir-6133, hsa-mir-578, hsa-mir-6786, hsa-mir-3178, hsa-mir-583, hsa-mir-627, hsa-mir-4452, hsa-mir-635, hsa-mir-4796,
hsa-mir-4687, hsa-mir-5588, hsa-mir-181d, hsa-mir-6814, hsa-mir-4701, hsa-mir-6837, hsa-mir-6732, hsa-mir-1181, hsa-mir-6763, hsa-mir-6845, hsa-mir-6886, hsa-mir-1291, hsa-mir-4329, hsa-mir-4473, hsa-mir-6773, hsa-mir-3196, hsa-mir-1200, hsa-mir-7976, hsa-mir-933, hsa-mir-323b, hsa-mir-4449, hsa-mir-505, hsa-mir-4789, hsa-let-7a-2, hsa-mir-6859-1,
hsa-mir-3651, hsa-mir-376c, hsa-mir-30c-2, hsa-mir-7-1, hsa-mir-6727, hsa-mir-1910, hsa-mir-4296, hsa-mir-6883, hsa-mir-5584, hsa-mir-8076, hsa-mir-4637, hsa-mir-4999, hsa-mir-4781, hsa-mir-5695, hsa-mir-3133, hsa-mir-4787, hsa-mir-4706, hsa-mir-6505, hsa-mir-125a, hsa-mir-3182, hsa-mir-877, hsa-mir-6792, hsa-mir-4743, hsa-mir-2355, hsa-mir-1253,
hsa-mir-4722, hsa-mir-4666a, hsa-mir-4525, hsa-let-7i, hsa-mir-559, hsa-mir-3197, hsa-mir-1273a, hsa-mir-8073, hsa-mir-4797, hsa-mir-3619, hsa-mir-4453, hsa-mir-5582, hsa-mir-6794, hsa-mir-320a, hsa-mir-128-1

Transcription factor: CTCF (CCCTC-binding factor)
